cell-substrate adhesion
Bos taurus, Gene Ontology annotations

The attachment of a cell to the underlying substrate via adhesion molecules.

Identifier: GO:0031589
Parent terms: is a cell adhesion
Child terms with annotated genes: cell-matrix adhesion (71); substrate adhesion-dependent cell spreading (27)
Aspect: biological process
Evidence codes: IBA biological aspect of ancestor; IEA electronic annotation; ISS sequence or structural similarity

Genes annotated directly (2):
- VWF (von Willebrand factor): involved in, IEA; ISS; IBA
- SORBS3 (sorbin and SH3 domain containing 3): involved in, IBA

Genes annotated directly: involved in, IEA (5):
- FAT2 (FAT atypical cadherin 2)
- CORO1A (coronin 1A)
- ITGA5 (integrin subunit alpha 5)
- EPHB1 (EPH receptor B1)
- TEK (TEK receptor tyrosine kinase)

Further genes annotated to more specific terms (88):
- ACTN2 (actinin alpha 2)
- ACTN3 (actinin alpha 3)
- ADAMTS12 (ADAM metallopeptidase with thrombospondin type 1 motif 12)
- CD63 (CD63 molecule)
- CD96 (CD96 molecule)
- CDK5 (cyclin dependent kinase 5)
- CORO2B (coronin 2B)
- DDR1 (discoidin domain receptor tyrosine kinase 1)
- EFNA1 (ephrin A1)
- EMILIN1 (elastin microfibril interfacer 1)
- EMP2 (epithelial membrane protein 2)
- EPDR1 (ependymin related 1)
- FER (FER tyrosine kinase)
- FERMT3 (FERM domain containing kindlin 3)
- FGB (fibrinogen beta chain)
- FGG (fibrinogen gamma chain)
- FN1 (fibronectin 1)
- FRAS1 (Fraser extracellular matrix complex subunit 1)
- FREM1 (FRAS1 related extracellular matrix 1)
- FREM2 (FRAS1 related extracellular matrix 2)
- HOXD3 (homeobox D3)
- HPSE (heparanase)
- ILK (integrin linked kinase)
- ITGA1 (integrin subunit alpha 1)
- ITGA10 (integrin subunit alpha 10)
- ITGA11 (integrin subunit alpha 11)
- ITGA2 (integrin subunit alpha 2)
- ITGA3 (integrin subunit alpha 3)
- ITGA4 (integrin subunit alpha 4)
- ITGA6 (integrin subunit alpha 6)
- ITGA7 (integrin subunit alpha 7)
- ITGA8 (integrin subunit alpha 8)
- ITGA9 (integrin subunit alpha 9)
- ITGAD (integrin subunit alpha D)
- ITGAE (integrin subunit alpha E)
- ITGAL (integrin subunit alpha L)
- ITGAM (integrin subunit alpha M)
- ITGAV (integrin subunit alpha V)
- ITGB1 (integrin subunit beta 1)
- ITGB2 (integrin subunit beta 2)
- ITGB3 (integrin subunit beta 3)
- ITGB4 (integrin subunit beta 4)
- ITGB5 (integrin subunit beta 5)
- ITGB6 (integrin subunit beta 6)
- ITGB7 (integrin subunit beta 7)
- ITGBL1 (integrin subunit beta like 1)
- L1CAM (L1 cell adhesion molecule)
- LAMA5 (laminin subunit alpha 5)
- LAMB1 (laminin subunit beta 1)
- LAMB2 (laminin, beta 2 (laminin S))
- LAMB3 (laminin subunit beta 3)
- LAMB4
- LAMC1 (laminin subunit gamma 1)
- LIMS1 (LIM zinc finger domain containing 1)
- LOC101904063 (integrin alpha-X)
- MADCAM1 (mucosal vascular addressin cell adhesion molecule 1)
- MEGF9 (multiple EGF like domains 9)
- MKLN1 (muskelin 1)
- MUC4 (mucin 4, cell surface associated)
- NID1 (nidogen 1)
- NID2 (nidogen 2)
- OTOA (otoancorin)
- PARVA (parvin alpha)
- PARVG (parvin gamma)
- PEAK1 (pseudopodium enriched atypical kinase 1)
- PIK3R1 (phosphoinositide-3-kinase regulatory subunit 1)
- PIP5K1A (phosphatidylinositol-4-phosphate 5-kinase type 1 alpha)
- PLAUR (plasminogen activator, urokinase receptor)
- POPDC1 (popeye domain cAMP effector 1)
- RAB1A (RAB1A, member RAS oncogene family)
- RAC1 (Rac family small GTPase 1)
- RHOA (ras homolog family member A)
- RHOD (ras homolog family member D)
- SFRP1 (secreted frizzled related protein 1)
- SNED1 (sushi, nidogen and EGF like domains 1)
- SRC (SRC proto-oncogene, non-receptor tyrosine kinase)
- SRCIN1 (SRC kinase signaling inhibitor 1)
- STRC (stereocilin)
- SVEP1 (sushi, von Willebrand factor type A, EGF and pentraxin domain containing 1)
- TAOK2 (TAO kinase 2)
- TECTA (tectorin alpha)
- THSD1 (thrombospondin type 1 domain containing 1)
- TNN (tenascin N)
- TSPAN11 (tetraspanin 11)
- VAMP3 (vesicle associated membrane protein 3)
- VWA2 (von Willebrand factor A domain containing 2)
- WHAMM (WASP homolog associated with actin, golgi membranes and microtubules)
- ZYX (zyxin)
